# phosphatidylinositol kinase activity

Organism: Homo sapiens
Source: Harmonizome dataset GO Molecular Function Annotations 2015
Set type: molecular function

Catalysis of the reaction: ATP + a phosphatidylinositol = ADP + a phosphatidylinositol phosphate. (Gene Ontology, GO_0052742)

Genes (15):
- ATM (ATM serine/threonine kinase)
- PI4K2A (phosphatidylinositol 4-kinase type 2 alpha)
- PI4K2B (phosphatidylinositol 4-kinase type 2 beta)
- PI4KA (phosphatidylinositol 4-kinase alpha)
- PI4KB (phosphatidylinositol 4-kinase beta)
- PIK3C2A (phosphatidylinositol-4-phosphate 3-kinase catalytic subunit type 2 alpha)
- PIK3C2B (phosphatidylinositol-4-phosphate 3-kinase catalytic subunit type 2 beta)
- PIK3C2G (phosphatidylinositol-4-phosphate 3-kinase catalytic subunit type 2 gamma)
- PIK3C3 (phosphatidylinositol 3-kinase catalytic subunit type 3)
- PIK3CA (phosphatidylinositol-4,5-bisphosphate 3-kinase catalytic subunit alpha)
- PIK3CB (phosphatidylinositol-4,5-bisphosphate 3-kinase catalytic subunit beta)
- PIK3CD (phosphatidylinositol-4,5-bisphosphate 3-kinase catalytic subunit delta)
- PIK3CG (phosphatidylinositol-4,5-bisphosphate 3-kinase catalytic subunit gamma)
- PIK3R2 (phosphoinositide-3-kinase regulatory subunit 2)
- PIK3R3 (phosphoinositide-3-kinase regulatory subunit 3)

Link: http://amigo.geneontology.org/amigo/term/GO:0052742
